# manganese ion homeostasis

Organism: Bos taurus
Source: Gene Ontology annotations
Aspect: biological process
Evidence codes: IEA electronic annotation; ISS sequence or structural similarity

Any process involved in the maintenance of an internal steady state of manganese ions within an organism or cell.

Genes annotated directly (2):
- SLC30A10 (solute carrier family 30 member 10): involved in, IEA
- SLC39A14 (solute carrier family 39 member 14): involved in, ISS

Further genes annotated to more specific terms (5):
ATP2C1, LOC112441543, SLC11A1, SLC11A2, SLC39A8

Identifier: GO:0055071
Parent terms: is a monoatomic cation homeostasis; is a inorganic ion homeostasis
Child terms with annotated genes: intracellular manganese ion homeostasis (6)
